Organism: Homo sapiens
Source: Comparative Toxicogenomics Database

Marker or mechanism genes (22):
- ACKR1 (atypical chemokine receptor 1 (Duffy blood group)): OMIM 611162
- CD36 (CD36 molecule (CD36 blood group)): OMIM 611162
- CD68 (CD68 molecule): PMID 26216124
- CISH (cytokine inducible SH2 containing protein): OMIM 611162
- CR1 (complement C3b/C4b receptor 1 (Knops blood group)): OMIM 611162
- CRP (C-reactive protein): PMID 8730300
- EPHA2 (EPH receptor A2): PMID 26612952
- FCGR2A (Fc gamma receptor IIa): OMIM 611162
- FCGR2B (Fc gamma receptor IIb): OMIM 611162
- G6PD (glucose-6-phosphate dehydrogenase): OMIM 611162
- GYPA (glycophorin A (MNS blood group)): OMIM 611162
- GYPB (glycophorin B (MNS blood group)): OMIM 611162
- GYPC (glycophorin C (Gerbich blood group)): OMIM 611162
- HBB (hemoglobin subunit beta): OMIM 611162
- HP (haptoglobin): PMID 16597321, 8730300
- ICAM1 (intercellular adhesion molecule 1): OMIM 611162
- LTBR (lymphotoxin beta receptor): PMID 15788153
- NCR3 (natural cytotoxicity triggering receptor 3): OMIM 609148
- NOS2 (nitric oxide synthase 2): OMIM 611162
- SLC4A1 (solute carrier family 4 member 1 (Diego blood group)): OMIM 611162
- TIRAP (TIR domain containing adaptor protein): PMID 17322885
- TNF (tumor necrosis factor): OMIM 611162

Disease: Malaria
Identifier: MESH:D008288
